Organism: Homo sapiens
Source: Enrichr library InterPro Domains 2019
Set type: genes whose proteins contain a domain or belong to a family
Resource: https://www.ebi.ac.uk/interpro/

Genes (13):
- ASPRV1 (aspartic peptidase retroviral like 1)
- ERVK-10 (endogenous retrovirus group K member 10)
- ERVK-18 (endogenous retrovirus group K member 18)
- ERVK-19 (endogenous retrovirus group K member 19, envelope)
- ERVK-21 (endogenous retrovirus group K member 21, envelope)
- ERVK-24 (endogenous retrovirus group K member 24)
- ERVK-25 (endogenous retrovirus group K member 25)
- ERVK-6 (endogenous retrovirus group K member 6, envelope)
- ERVK-7 (endogenous retrovirus group K member 7)
- ERVK-8 (endogenous retrovirus group K member 8, envelope)
- ERVK-9 (endogenous retrovirus group K member 9)
- HERV-K104
- HERVK_113

Gene set: Peptidase A2A, retrovirus, catalytic
